Organism: Xenopus laevis
Source: Gene Ontology annotations
Aspect: cellular component
Further genes annotated only to more specific terms: 460
Evidence codes: IDA direct assay; IEA electronic annotation; ISS sequence or structural similarity

Genes annotated directly (3):
- st8sia1.L (ST8 alpha-N-acetyl-neuraminide alpha-2,8-sialyltransferase 1 L homeolog): located in, IDA PMID:18095347
- ugcg.L (UDP-glucose ceramide glucosyltransferase L homeolog): located in, IDA PMID:18095347
- nat8.6.S (N-acetyltransferase 8 gene 6 S homeolog): located in, IDA PMID:11397015

Genes annotated directly: located in, IEA (432):
adcy3.L, adrb2.L, adrb2.S, ap1g1.L, ap1g2.L, ap1g2.S, ap1m1.S, ap1m2.L, ap1m2.S, ap1s1.L, ap1s1.S, ap1s2.L, ap1s2.S, ap1s3.L, ap1s3.S, ap3b1.L, ap3b2.S, ap3d1.L, ap3d1.S, ap3m2.L, ap3m2.S, ap3s1.S, ap3s2.S, apc2.L, apoa5.L,
apoa5.S, aqp2.L, aqp2.S, arcn1.L, arf1.L, arf1.S, arf3.L, arf3.S, arf4.L, arf5.L, arf5.S, arf6.2.S, arfgap1.L, arfgap1.S, arfgef1.L, arfgef1.S, arfgef2.L, arfgef3.S, arfip1.L, arfip1.S, arfip2.L, arfrp1.L, arfrp1.S, arhgef2.L, arhgef2.S,
asap2.L, asap2.S, atg9a.L, atg9a.S, atp11b.L, atp2c1.L, atp2c1.S, atp2c2.L, atp2c2.S, atp7a.L, atp7b.L, atp8a1.L, atp8a1.S, atp9b.L, azin2.S, b4galt1.L, b4galt1.S, b4galt1l.L, b4galt2.L, b4galt2.S, b4galt3.L, b4galt3.S, b4galt3l1.L, b4galt3l1.S, b4galt3l2.L,
b4galt3l2.S, b4galt4.L, b4galt4.S, b4galt5.L, b4galt5.S, b4galt6.L, b4galt6.S, b4galt7.L, b4galt7.S, bace1.L, bace1.S, becn1.L, bet1.L, bet1.S, birc6.L, birc6.S, bmp1.S, bpnt2.L, bpnt2.S, cabp7.L, cabp7.S, caln1.S, calu.L, calu.S, casd1.L,
casd1.S, cbl.L, cbl.S, cd36.L, cd36.S, cdh1.L, cdh1.S, cert1.L, cert1.S, chac1.L, chpf.L, chpf.S, chst2.L, chst2.S, chsy1.L, chsy1.S, clasp1.L, clasp1.S, clvs1.L, clvs1.S, clvs2.L, copa.L, copa.S, copb2.L, copb2.S,
copg1.L, copg1.S, copg2.S, coq6.L, coq6.S, cptp.L, csgalnact1.L, csgalnact1.S, csgalnact2.L, dbi.L, dbi.S, dhh.S, dnm1l.L, dnm1l.S, dym.L, eipr1.L, ergic3.L, ergic3.S, exoc3.L, ext1.L, ext1.S, ext2.L, ext2.S, extl3.L, extl3.S,
fam20a.2.S, fam20b.L, fam20b.S, fam20c.L, fam20c.S, fbxw8.L, fgfr2.L, fgfr2.S, fibin.S, ftcd.L, furin.L, furin.S, fut3.L, fut4.S, fut5.S, fut6.2.L, fut6.S, fut7.L, fut9.L, fut9.S, gabarapl2.L, gabarapl2.S, gak.S, galnt2.S, ganab.L,
ganab.S, gask1a.L, gask1a.S, gask1b.L, gask1b.S, gdi1.L, gdi1.S, gdi2.L, gdi2.S, gga1.L, gga1.S, gga3.S, gkap1.L, gkap1.S, gltpd2.L, gltpd2.S, gnaq.S, golga1.L, golga1.S, golga2.S, golga5.S, golgb1.L, golgb1.S, golph3.L, golph3.S,
golph3l.L, golph3l.S, gopc.L, gopc.S, gorab.L, gosr2.L, gosr2.S, gper1.L, gper1.S, grb2.L, grb2.S, has3.S, hook3.S, hs3st1.L, hs3st1.S, hs3st1l.L, hs3st1l.S, ihh.L, kbtbd8.L, kbtbd8.S, kif20a.L, kif20a.S, ldlr.L, lgr5.L, lgr5.S,
ltap1.L, ltap1.S, lyn.L, lyn.S, lysmd3.L, m6pr.L, m6pr.S, mapk8ip3.L, masp2.S, myo18a.L, myo6.L, myo6.S, myoc.L, myoc.S, napg.L, ncs1.L, ndst1.L, ndst1.S, ndst2.L, ndst4.S, nedd4l.L, nedd4l.S, nos3.L, nsg1.L, nsg1.S,
nucb1.L, nucb1.S, nucb2.L, nucb2.S, ocrl.L, ocrl.S, optn.S, osbpl11.L, osbpl11.S, pcsk5.L, pcsk5.S, pcsk6.L, pcsk6.S, pcsk9.L, pcsk9.S, pdgfra.S, pheta1.L, pheta2.L, pheta2.S, pi4k2a.L, picalm.L, picalm.S, picalml.S, pik3c2a.L, pik3c2a.S,
pkdcc.2.L, pkdcc.2.S, plekha3.L, plekha3.S, plekha8.L, plk2.L, plk2.S, plk3.L, plk3.S, plpp3.L, plpp3.S, pofut2.L, pofut2.S, postn.L, postn.S, ppt1.L, ppt1.S, proc.S, rab14.S, rab18.S, rab20.L, rab20.S, rab29.S, rab30.L, rab30.S,
rab32.L, rab32.S, rab34.L, rab34.S, rab38.L, rab38.S, rab3gap1.L, rab3gap1.S, rab43.S, rab6a.S, rab6b.L, rab6b.S, rabgap1l.L, rabgap1l.S, rabl3.S, relch.L, relch.S, rpgr.S, scamp5.2.L, scamp5.2.S, scoc.L, sec22b.L, sec22b.S, sgce.S, sh3rf1.L,
sh3rf1.S, shh.S, slc24a5.L, slc24a5.S, slc30a5.L, slc30a5.S, slc30a6.L, slc30a6.S, slc30a7.L, slc30a7.S, slc39a7.L, slc39a7.S, slc39a9.L, slc39a9.S, snx1.L, sod3.S, sorl1.L, stk26.L, stk26.S, stx11.L, stx11.S, stx16.L, stx16.S, sulf1.L, sulf1.S,
sulf2.L, sulf2.S, syn1.S, syn2.L, tbc1d23.L, tbc1d23.S, tenm2.L, tepsin.S, tm9sf4.L, tm9sf4.S, tmed1.L, tmed1.S, tmed2.L, tmed2.S, tmed5.L, tmed5.S, tmed7.L, tmed7.S, tmem209.S, tmem230.L, tmem230.S, tmem30a.L, tmem45b.S, tmf1.L, tmf1.S,
tpst1.L, tpst1.S, tpst2.L, tpst2.S, trappc1.L, trappc1.S, trappc10.L, trappc10.S, trappc2l.L, trappc3.S, trappc3l.L, trappc4.S, trappc5.L, trappc6a.L, trappc6b.L, trappc6b.S, trappc9.L, trip11.L, tsnax.S, uba5.S, ubxn2a.L, ubxn2b.L, usp6nl.L, usp6nl.S, usp6nl2.L,
usp6nl2.S, vamp7.L, vamp7.S, vps41.S, vps51.L, vps51.S, vps52.L, vps53.L, vps53.S, vps54.L, vti1a.L, vti1a.S, vti1b.S, wdr11.L, wdr44.L, wipi1.S, XB1001290.L, XB5873314.L, XB5957062.L, yipf1.L, yipf2.S, yipf3.L, yipf3.S, yipf4.L, yipf4.S,
yipf5.S, yipf6.L, yipf7.L, zdhhc23.L, zfpl1.L, zfpl1.S, zfyve1.L

Genes annotated directly: located in, ISS; IEA (13):
cpq.L, golga5.L, ift20.L, ift20.S, mmgt1.L, optn.L, pdgfra.L, plekhm3.L, prrc1.L, prrc1.S, slc35d4.L, yif1b.L, yif1b.S

Genes annotated directly: located in, ISS (14):
- shh.L (sonic hedgehog L homeolog)
- app.L (amyloid beta precursor protein L homeolog)
- vapb.S (VAMP (vesicle-associated membrane protein)-associated protein B and C S homeolog)
- rtn3.L (reticulon 3 L homeolog)
- ugcg.S (UDP-glucose ceramide glucosyltransferase S homeolog)
- psen1.L (presenilin 1 L homeolog)
- prmt5.S (protein arginine methyltransferase 5 S homeolog)
- rtn3.S (reticulon 3 S homeolog)
- mmgt1.S (membrane magnesium transporter 1 S homeolog)
- adam10.S (ADAM metallopeptidase domain 10 S homeolog)
- sacm1l.L (SAC1 like phosphatidylinositide phosphatase L homeolog)
- arl3.S (ARF like GTPase 3 S homeolog)
- lyset.L (lysosomal enzyme trafficking factor L homeolog)
- has2.S (hyaluronan synthase 2 S homeolog)

GO term: Golgi apparatus
A membrane-bound cytoplasmic organelle of the endomembrane system that further processes the core oligosaccharides (e.g. N-glycans) added to proteins in the endoplasmic reticulum and packages them into membrane-bound vesicles. The Golgi apparatus operates at the intersection of the secretory, lysosomal, and endocytic pathways.
Identifier: GO:0005794
Synonyms: Golgi complex
Parent terms: is a intracellular membrane-bounded organelle; part of cytoplasm; part of endomembrane system
Child terms with annotated genes: Golgi membrane (491); GARP complex (5); Golgi lumen (8); cis-Golgi network (8); COG complex (7); COPI vesicle coat (10); clathrin coat of trans-Golgi network vesicle (17); Ric1-Rgp1 guanyl-nucleotide exchange factor complex (2); Golgi apparatus subcompartment (152); TRAPPII protein complex (2)
